# HCC1937

Organism: Homo sapiens
Source: Harmonizome dataset CCLE Cell Line Gene Expression Profiles
Set type: cell line
Association: gene-cell line associations by differential expression of gene across cell lines
Measurement: gene expression by microarray

High expression (240):
LYNX1 KLK5 NPY4R PSME3IP1 CSRP3 DPYD RAB12 RNF26 CCDC63 MROH1 KLK8 KRT9 ZFTRAF1 ZNF707 KLHDC7B MUC20 CDKN3 CAV3 EEF1D RARRES1 ZC3H3 LOC100129104 PKD1L2 SENP5 DHDH
ACE2 PCDH1 CMYA5 PYCR3 SHARPIN HSPBP1 MAF1 PI3 AKTIP MGMT TIMMDC1 GTF3C3 LOC100505710 SLC25A2 SENP2 PRPF31 LOC253044 DNAJB1 KLK7 CENPN DDX60 DCUN1D1 MPZL1 GAST TRIM31
NLRX1 VGLL1 GUSBP5 PRKACA WFDC12 PCDHGA1 TSEN34 HSF1 KLK6 KRT16 EMC9 ZFP41 ADCK5 KRT15 LOC100130428 RTP4 KLK10 PUF60 BORA SPTLC1 FOXI1 KCNS1 ZNRF1 BCO2 C8orf33
ITPK1-AS1 HERC6 PITX1 HORMAD1 XPA LOC100506713 GARIN5A OASL ZFP42 EEF1AKMT2 FYTTD1 CASP14 SLC1A6 CD14 BCO1 C4orf36 SACK1D TRAV39 GATB H2AJ P3H2 SLC51A COMMD5 MAVS ELF5
NCCRP1 SPOCK2 MAP2K1 GSDMD BARX2 POU2F3 AMZ2 ZNF418 ZNF417 UCA1 GJA5 ALPP CLTRN GRAMD2A SCRIB ETFB FBP1 STK3 CCN6 PIGX CHRAC1 WDR53 ATP13A3 NUDCD2 CLUHP3
ATF7IP ZNF300P1 MRPL22 LOC400692 DBT DNAJC3-DT KLK9 LRRC14 ATP5PB HMMR SIRT5 FNDC11 PRDX6 LY6E PLAAT4 CLCC1 EI24 GFUS NDUFAF6 WFDC5 ENPP6 PPP1R1C BICDL1 BTBD8 LINC00479
DDX60L NDUFS6 MIR23AHG UTP4 CRABP2 HOTAIR AP1G1 SIRPB1 RLN1 BRK1 KLHL34 LOC257396 SPMAP1 CHKA BTBD16 ZMAT2 SH3RF2 TMEM41A PCYT1A CALML5 MARK2 CDIPT ABRAXAS2 NRAD1 KRT4
SLC4A11 VAMP1 CSNK1A1 SORT1 MAGEF1 ANKRD18A LOC100507642 NUDT21 GFOD1 LXN CRB3 LCN2 ADAT1 FAM120AOS CD163L1 RERG GRHL1 ARHGEF37 C6orf132 ZSCAN4 HPS3 TRIM17 NANS MRPL47 BRD7
RIGI LOC100286925 KANSL1-AS1 OPA1 KRT222 MRI1 ECT2 RAD23B ZNF787 TIGD5 UBE2L6 CIZ1 DPY19L4 CENPL FOXRED1 RC3H2 NEURL3 CYP11A1 MAP6D1 MBNL2 ZNF579 LHCGR TAF13 GPAA1 AKR1E2
CARMIL1 ZNF304 DAG1 LMBRD2 TMEM39A PADI2 TLCD2 PGCKA1 LOC339593 N4BP1 ZNF7 SIRPG DHRS1 BCL2L2 ZRANB1

Low expression (310):
GLUD1, CHD1L, ILKAP, MINPP1, DBIL5P2, ZNF24, ANKZF1, POLG, PIK3C3, PPP3CB, E2F8, IFT54, POGZ, TRIM68, POLR3A, NUCLEOLIN, C15orf40, TMOD4, SETDB1, HTT, CAPN9, EP400, BTBD1, UBE2F, ADO,
RPGR, TRAPPC8, ELP2, SEC11A, TRAV8-6, STK25, COPS8, IPO7, NXPH2, POLI, DGKB, CTDP1, LOC100506457, SPINT3, C18ORF21, WDR73, MBD1, ATAD1, ZNF592, CBLN2, ZBTB40, VPS72, RNF2, HDLBP, STK11IP,
MRPL44, ZNF271P, STX18, CSHL1, IL2RB, FAM193A, THAP4, TDRG1, HDHD2, TTC21A, PIGN, COL9A1, SELP, SMAD2, CCAR2, PRAMEF12, MICU1, ADD1, MRPS11, LOC388692, PTEN, EPG5, PHRF1, RCBTB1, IGHV4-34,
HBM, CSNK1E, KCNJ2-AS1, FRZB, CALCB, ZDHHC17, MTERF4, TCF12, COPS9, CBLB, ZBTB17, ARK2N, BCL9, WDR11, LOC100505841, NOP14, WFDC1, SLC7A9, C6orf120, ATP9B, CXXC1, RPRD1A, FBLN7, NPY1R, DTHD1,
HP, XPR1, SLC8A2, KPLCE, HLA-DRB6, MRPL46, STRADA, DNM3, UPP2, RPL10L, LGALS12, IGHV3-9, CYP19A1, IGLV2-14, ATG4B, SOX17, PRUNE2, ZMAT1, GUCY2C, LECT2, SLIT3, AGAP1, LOC100506374, TNIP2, BTRC,
GALNT13, WHAMM, SIRT6, PTH2, KCTD16, TMEM128, TXNL4A, AQP7, CDC42SE1, NDUFA10, CACNA1B, FKSG29, OTOF, CERS2, PARG, ANKRD19P, TMEM242, LINC00242, BTNL8, MAP3K4, MAS1L, RNF41, GPR3, IER3IP1, ZNF257,
CDH18, GABRA3, PEX19, RAB11FIP2, NARS1, STAB1, SIGLEC5, MASP2, ING5, ZNF142, DNAJC14, AKAP13, EGOT, NELFA, GAK, MEX3C, SNX27, SUPV3L1, TARS2, ZSCAN30, DNAH7, MPZ, LMBR1L, TRIM3, TMX3,
WDR7, ENTREP2, DGKD, DNAJC5G, LOC100507562, CAMKK1, ARB2A, SCG2, RMND1, SLC18A1, MROH9, DTYMK, ITIH2, DLEC1, MBL2, KNG1, PLPBP, WDR19, CHRNA2, STX2, LZTR1, SLC24A4, CAPN10, GRIN2C, CCDC7,
CFAP74, SERPINA7, RNF4, TMEM168, UBXN8, TRIM13, ZC3H10, CROCCP2, ABCG8, PPP1R7, CHSY1, ZNF337, CHMP7, DET1, ADCY4, B4GALNT1, TTC41P, DIRAS3, MMS19, ABHD2, ZSWIM8, KPNA3, PSMB4, TAL2, FAM184A,
CSNK1G1, ENTPD1, RPRD2, SLC35B4, SASH3, PRKAB2, IGHV3-7, RETREG2, HPSE2, TM2D3, CDKL2, ASB2, P4HA3, CC2D1B, LCOR, DYM, FRA10AC1, PDCD11, CD8A, BTBD17, ANO4, NEK3, LGI2, CHRM5, TIAL1,
ATG4C, ADNP2, PCYT1B, NBAS, MAPKBP1, CRYZ, FHAD1, PRDM4, ARNT, LOC100507506, XRCC5, GBP6, MT3, TPGS2, LOC151760, P4HA1, GDI1, CCDC85A, CA7, YRDC, INTS3, NKX2-1, MAT1A, WDFY1, SRGAP3-AS2,
VPS36, TFAP2D, WASHC4, NT5DC3, LRRC28, CUL3, PLCZ1, TRAV10, RPL37A, C1QTNF12, SCAF1, SLC39A6, MYH2, SH2D1A, C16orf82, PLXNA3, LINC01554, MTHFD2L, CASS4, EIF3A, VPS4B, DCTN2, ATP5F1A, ZNF3, PDIA4,
GCN1, ZSCAN2, GIGYF2, VEZT, UTP3, FGF20, RSAD1, CYLC2, NUDT9P1, DIRC1
